Organism: Homo sapiens
Source: DisGeNET, all sources
Class: Disease or Syndrome

Score below 0.1, mostly text-mined (24):
NOTCH3, ACE, COL4A2, IL6, PLAT, COL4A1, CST3, HP, IL1A, IL1B, MMP2, MPO, MTHFR, NOS3, CCL11, TEK, TFPI, KALRN, TREX1, POU2F3, ACE2, PCSK9, MIRLET7G, C20orf181

Disease: Stroke, Lacunar
UMLS: C3178801
